5'-3' exonuclease activity
Homo sapiens, Harmonizome dataset GO Molecular Function Annotations 2015

Catalysis of the hydrolysis of ester linkages within nucleic acids by removing nucleotide residues from the 5' end. (Gene Ontology, GO_0008409)

Link: http://amigo.geneontology.org/amigo/term/GO:0008409
Set type: molecular function

Genes (11):
DCLRE1B CPSF3 DCLRE1A FEN1 XRN2 EXO5 DXO FAN1 APTX EXO1 DCLRE1C
